# Modulation of host responses by IFN-stimulated genes

Organism: Rattus norvegicus
Source: Reactome, Enrichment Map gene sets
Note: members projected from human orthologs

Genes (12):
- Uba7 (ubiquitin-like modifier activating enzyme 7)
- Ube2l6 (ubiquitin-conjugating enzyme E2L 6)
- Ifi44l (interferon-induced protein 44-like)
- Ikbkb (inhibitor of nuclear factor kappa B kinase subunit beta)
- Ikbkg (inhibitor of nuclear factor kappa B kinase regulatory subunit gamma)
- Fkbp5 (FKBP prolyl isomerase 5)
- Ifi44 (interferon-induced protein 44)
- Isg15 (ISG15 ubiquitin-like modifier)
- Chuk (component of inhibitor of nuclear factor kappa B kinase complex)
- Arih1 (ariadne RBR E3 ubiquitin protein ligase 1)
- Trim25 (tripartite motif-containing 25)
- Rig1 (RNA sensor RIG-1)

Identifier: R-RNO-9909505.1
